Organism: Arabidopsis thaliana
Source: Plant Cistrome DAP-seq (O'Malley et al. 2016)
Assay: DAP-seq on native, methylated leaf genomic DNA
Peaks: 7671
Target rule: peak summit from 1,000 bp upstream to 200 bp downstream of the gene start

Genes with a peak near their start (2115):
AT3G21755, AT5G24080, RTNLB3, AT4G27740, NDR1, SPS3F, AT4G05260, BGLU1, THO1, AT1G43765, AT5G37050, MYB59, AT5G04267, emb1417, TBL28, AT2G38660, AT3G26880, AT3G27865, AT2G05360, AT2G30540, AT3G02100, AT3G48220, AT5G53590, RTFL9, AT1G17960,
AT1G02330, GH9A1, SSI2, AT3G19508, MAPKKK16, AT5G45428, AT2G24040, CTC1, AT5G55270, AT1G49350, TPPB, AT3G06750, AT3G62120, AT1G74800, AT3G16330, PUP16, AT1G17160, AT5G38197, AT2G44360, SPL2, AT1G04290, AT1G30590, SQD1, AT1G23510, AT1G29465,
AT2G41415, SNI1, AT5G17830, AT3G13020, AT3G53600, HBT, AT5G56880, AT5G58680, AT3G44400, AT5G50230, AT4G00232, MNS2, EMB1030, AT5G46950, AT4G00165, CYSB, AT5G01712, AT3G46070, DYW1, AT3G16510, AT1G29220, CAX6, SCRL1, AT5G37860, AT1G18745,
UCH1, AT2G19530, AT5G37920, AT5G11400, AGL30, AT5G09940, AT4G09970, PTEN1, XTH17, AT3G60080, PHT1;2, CYP79F2, MYB63, ESP, ARFA1D, AT4G14330, AT3G15700, AT1G20210, MIR853, AAC3, LUG, AT4G22440, MPPalpha, AT3G24216, AT1G65490,
MS2, AT5G66050, AT2G27505, WIH3, RBL4, CYCP4;3, AT3G29340, MIR156d, AT4G12735, MIR169h, AT1G58037, SRF1, AT1G04200, AT1G09370, AT1G76050, BAM4, AT3G06890, RBL, AT5G41740, AT2G25990, AT1G63130, GUN5, AT3G05327, MAK10, AT5G56770,
AT2G29040, AT1G03640, AT2G43730, RAC6, AT5G43390, AT5G44990, UXS6, AT4G25692, ATZW10, IQD31, AtkdsA1, AT5G55507, GSTU16, AT1G16270, AT1G52780, AT3G15380, AT5G30520, ROP1, CYP96A11, AT5G60320, FBS3, AT1G57565, AT1G66920, AT2G25510, AATP1,
RAD23A, EM1, AT1G78720, FUT2, AT2G22360, PnsB3, AT3G20015, AT5G26190, AT4G08267, RAD51, AT2G07213, AT1G09410, AT2G17210, AT3G10526, UMAMIT10, AT1G23690, AT5G23460, HOG1, AT1G34220, ABCI16, ROPGEF5, AT1G21340, PP2-B11, BI1, AT3G47010,
AT1G29290, CSLB01, AT3G18670, AT2G01023, SCRL17, AT3G28510, AT5G04970, AT5G56975, DET2, ACS4, CPK1, AT1G49390, AT1G71140, UBP13, AT4G19770, AT3G14970, AT1G50954, HSP1, AT3G20260, cPT5, ATR1, AT1G10730, AT2G28570, AT2G42980, MIR835,
GAUT2, PUM16, hemf2, AT5G23920, ROF1, AT1G65150, AT4G38350, AT2G03200, AT1G74820, AT5G27395, AT1G31550, AT1G78940, AT3G46800, ABCB3, AT5G03110, AT1G29210, AT1G64107, AT4G16930, AT2G14500, AT3G01490, AT3G03010, AT1G18486, sks14, DRB4, AT1G10586,
CPUORF7, AT3G19330, AT5G14150, XTH18, MIR416, AT5G48420, AT1G22290, AT5G45430, AT3G03020, AT5G40080, AT1G56100, AT3G55665, AT2G43960, SEP1, AT3G05170, AT4G30790, LCR81, AT3G27880, AT1G69460, SVL3, AT2G28040, AT1G67460, LEA7, AT4G14420, AT5G53588,
AT1G69470, AT1G28280, AT3G60420, AT5G11225, AT1G58170, AT3G04900, AT4G14260, AT2G46190, AT1G52315, AT1G16220, AT4G28160, AT5G47800, AT1G63010, AT3G54680, AT4G32510, AT5G60290, AT1G33820, AT5G60520, AT1G03440, AT1G53460, AT3G01430, Fes1A, AT5G52330, LCR15, AT3G04660,
ABCI12, AT1G77230, AT2G46490, AT2G28810, AT5G45310, HINT 2, PLDDELTA, AT4G32050, AT3G01705, ISI1, PRA1.B6, AT5G17970, RA-5, RTM2, AT4G26350, PDAT, CRK6, LHY, NAK, AT4G26180, TRZ4, LCR56, FUT11, AT2G24255, AT5G56368,
NAC13, AT5G42053, AT4G24310, MAP65-8, FAB1B, AT5G63690, AT5G05960, AT1G26200, AT3G56180, AT5G46490, AT1G32140, AT3G61680, AT5G14990, AT1G61770, AT3G29300, AT4G35980, AT2G28090, AT3G13580, ACA6, XYLT, AT2G24755, EXPA4, AT4G29680, AT3G53965, AT3G45880,
HIR1, AT3G62400, AT1G61610, AT5G58120, AT1G25682, AT5G13140, RABA1d, GLP9, AT1G05930, LZF1, AT2G37580, AT4G31150, AT5G60080, AT1G06450, AT2G33855, ENODL9, OXS2, AT1G67820, ROC5, AT1G33600, AT5G02385, ARI16, IMPA-1, MIR413, EXPB4,
AT5G39120, AT5G10690, AT1G69130, AT3G04590, AT3G28580, AT5G62420, AT3G54550, CAD1, LIP1, AT4G08875, AT3G08530, AT5G59390, XIJ, AT3G21660, BLH6, AT5G57820, AT4G09432, TBL19, AT3G20680, AT1G64330, AT1G59950, AT1G66940, CRD1, AT3G06640, AT5G26760,
AT3G25240, AT1G04340, AT2G23400, AT3G23360, AT5G55150, SEC15A, AT5G15853, AT2G21200, AT1G25240, MLP43, RUXF, EXPA2, AT2G20970, AT2G30942, AT4G05170, AT1G15270, AT1G24062, AT2G14290, AT5G22890, AT1G80470, AT4G37710, AT3G09340, AT1G61475, AT4G20860, AT1G10330,
AT1G51402, AT1G75600, PHS1, AT3G43520, AT5G14460, AT1G76892, AT5G26848, ADF6, AT2G15670, AT5G64030, AT1G29200, AT5G40300, OBP2, AT3G14480, AT2G24680, GSL11, AT3G28460, AT1G62920, FKBP13, AT5G11410, XBAT35, AT5G39390, G3Pp2, LCR4, AT4G39580,
AT3G10320, RTFL4, AT1G13195, PAP18, AT2G44580, AT5G67040, AT1G31520, CXE20, LUL4, AT1G42980, AT4G10510, AT5G45720, AT5G49640, MES4, AT3G61390, AT3G26720, AT1G35330, AT5G14995, AT4G08740, CYL1, AT1G78520, LAC17, CCR1, AT4G30030, AT1G03320,
MYR2, AT5G41780, AT5G23520, AT5G38905, AT4G18593, CIPK26, SRC2, AT5G64460, AT5G03550, AT4G30662, AT3G15111, AT1G12451, AT4G23360, AT3G28790, LGT8, AT2G26850, A/N-InvB, YSL1, CPNIFS, AT4G22753, AT1G74220, NAC015, AT4G09647, AT5G07790, AT1G68850,
SSL4, CFM3A, AT2G30050, WRKY22, AT5G11730, AT2G45860, AT2G23834, PAO3, AT1G35220, KDTA, AT1G11110, CYP86C1, AT3G11350, AT4G17098, AT2G05753, CLE17, AT5G38310, NTRB, AT5G55505, AT1G03520, AT4G28460, AT3G51410, AT3G26540, UBC30, AT5G56520,
UGE3, FRS12, AT1G68680, NADP-ME1, PRD3, AT5G22660, AT5G50070, MIR863, AT2G33200, AT2G44000, ABCB26, AT2G26695, PHOT1, AT1G62170, AT5G48690, VAB2, SYP112, AT1G18980, AT5G57270, AT1G50790, IAA32, GSL12, AT4G13680, MDAR1, AT2G40240,
NYC1, AT5G24510, AT1G52170, AT1G52540, AT1G42120, TAF4B, AT2G45100, HCF173, AT5G23760, AT3G26730, AT5G16300, AT1G27030, AT3G45670, CIP1, AT2G02720, PKS2, AT2G24250, AT2G37470, AT5G13250, AT1G66180, SEC1B, AT5G15805, AT3G19790, AT4G11690, AT4G38640,
AT1G15385, AT1G30016, AT5G02000, AT2G01755, AT1G04945, AT3G13432, AT3G16200, AT3G53980, AT5G27230, AT5G38250, AT5G51310, AT1G69523, CER7, MAN6, AT4G01130, GulLO7, XLG1, AT2G31035, AT2G23040, AT1G48440, AGL103, AT4G22380, AT1G65120, AT4G30040, AT1G34050,
AT3G10590, AT5G43520, AT1G13310, AT2G40765, AT5G59050, AT2G01370, RGF5, AFP2, ILR2, AT5G52130, AT1G48400, AT1G48820, RIC2, AT1G78480, ATRER1C1, EC1.3, AT1G45240, AT3G20850, AT5G35660, AT4G29620, AT1G23680, AT1G29010, AT1G11100, AT4G15955, AGO3,
PAP10, VCS, SNRK2.3, ARF14, EMB3006, AT2G17500, AT5G31412, AT1G73180, BIGYIN, AT4G30050, ATS1, FAD5, AT1G48430, HKT1, AT1G52680, AtPOT1b, BASL, AT5G26320, AT1G50630, AT3G07210, TIL2, AT4G10420, AT5G24240, TIM, CAX5,
UREF, PTR4, AT1G26800, EP1, AT2G14095, MRL7-L, PTR1, GrxC5, AIP3, AT1G76200, AT5G59250, AT3G44240, AT1G05925, GTE3, AT2G18690, AT1G67520, AT4G38710, AT5G47380, AT2G28720, AT5G10050, ITPK4, GH9C1, DCAF1, AT5G51390, AT5G48710,
AT2G03630, AT5G01140, AT3G05835, AT1G18060, AGC2-1, NOV, AT5G56960, LEW1, TRM14, AT2G02890, DOF4.4, AT5G03390, CDS5, AT4G28450, AT1G62010, EXO70H3, AT2G42485, CRF5, ATARCA, AT3G25855, AT5G40470, BSK1, SAUR20, PP2-B12, AT5G20181,
AT4G17780, ACT8, RID2, AT1G29700, AT1G09010, AT2G32130, AT1G14230, LTA2, ABCA3, AT3G58600, ABCG38, AT4G01090, EMB3111, MLP329, AT5G17760, AT5G62970, AT5G55132, HOS3-1, AT3G09160, AT4G14820, AT5G37200, AT1G67390, AT1G53660, AT1G01730, ARP,
CRK5, CCR3, MGP4, TOC75-I, AT1G33420, AT1G64065, AT5G65980, APX3, MED22B, AT1G50080, CPK31, TED6, AT3G03870, KOB1, AL3, AT3G49640, ENODL22, AT1G65570, AT4G03500, WRR4, MC3, AT2G32600, AT5G10695, MEE21, AT1G09190,
PSKR2, AT3G46260, AT3G59160, RCI2B, CPL2, LAC12, AT4G39753, AT1G09794, XIP1, SPL4, AT3G49051, AT4G19800, LCBK1, ARF22, TBL43, PLDALPHA2, AT4G10820, AT1G17500, AT1G26970, AT4G28150, AT1G58122, AT2G38250, AT3G10930, AT3G26050, AT5G01790,
PIRL2, ATL63, AT1G27660, HDA18, TEJ, AT1G22430, AT5G66710, AAP8, AT5G67550, CAT9, AT5G13200, AT2G35640, U6-29, PUB54, AT2G24300, AT1G54550, AT5G28320, KCS19, AT1G27890, AT5G55450, AT5G01870, AT5G38386, AT2G46620, AT2G37680, AT5G45280,
AT2G34930, COBL1, AT3G41761, NAC094, TIM13, cdc2cAt, bZIP75, AT2G38240, AT2G34380, AT1G10340, AT2G20500, AT3G61750, AT3G43180, CXE16, AT5G53680, AT1G11850, DOF4.7, WOX11, AT4G02880, AT2G19750, AT4G38650, AT1G66910, AT1G74875, AT1G60460, AT4G09640,
AT1G26410, AT1G08005, AT1G32740, ADF2, SLP3, AT2G03460, AT5G55750, AT5G08565, AT5G06280, AT1G61150, PTAC4, AT1G12790, AT3G23370, CDC20.1, PGSIP1, AT2G05420, AT2G28970, AT4G05497, AT4G32390, UNE1, AT3G12850, AT4G03010, AT4G34320, AT5G60285, AT3G09020,
AT1G65780, AT3G05130, AT2G02900, AT3G52345, AT1G02760, CT-BMY, AT2G15640, AT1G18490, AT1G67856, PIS1, CAM6, AT5G38340, AT5G60400, AT3G44700, AT5G13880, NF-YB8, GSTU18, GSTU22, AT4G15050, AT4G03450, PGM3, AT5G16730, NRPC1, SCRL13, LpxD1,
AT3G57970, AT4G12600, AT2G18490, AT1G16680, FUT5, AT2G40860, AT1G23600, AT3G46930, GAUT15, AT5G42410, AT4G03490, AT1G54730, AT2G27740, AT5G20170, AT1G23270, AT5G16010, YLMG1-2, SRO2, WAK5, AT5G41950, AT1G66780, IMPA-5, SNRK2-8, SAD2, AT4G20100,
AT4G18580, AT5G53030, AT1G49260, AT4G15240, AT1G53815, CAM5, AT2G43865, ABC4, AT1G29951, AT5G18850, KINESIN-13A, AT4G03620, AT1G46840, AT4G19140, AT2G42365, AT1G23450, TSK, VSR1, LCD, AT3G16940, AT3G58150, AT5G25280, AT3G50810, CHLM, AT2G41620,
AT1G65180, AT1G29740, ABCI1, AT4G21903, AT2G30930, PXY, CR4, AT4G14390, AT1G21520, AGO2, AT2G19893, AT3G59110, AT2G03610, AT1G31950, AT1G37007, AT1G05330, NAC012, AT5G38396, AT4G05470, AT1G21528, AT4G16008, HDG7, AT1G58120, TET5, AT3G05190,
AT3G30805, AT3G61755, AT1G29952, SRP2, AT5G67640, AT4G12940, AT5G56790, AT4G16050, AT5G06685, AT5G35640, SBH2, AT5G55980, PAH2, AT5G53592, GEX1, AT5G59055, AT5G56452, CYP76G1, AT1G63980, AT1G49990, AT1G01390, ATCSA-1, AT4G15970, AT3G15930, AT5G65400,
BOR5, AT1G75810, AT4G14226, BCAT-1, CYP86C2, PUP6, AT1G23560, AT3G46750, AT1G66930, AT1G55290, CDPK6, AT5G09850, AT2G26450, MAP1D, AT4G14905, AT2G19210, NP3, AT2G29300, AT1G44125, AT4G31810, AT4G12590, AT3G16880, SPS2F, GPX2, AT5G56890,
PP2C5, AT5G49350, CYP96A14P, WAKL5, AT4G11680, RUS5, AT1G07500, AT3G18840, PDF1A, AT5G46130, HCHIB, EXPA12, AT5G53410, AT5G22870, UBC33, AT1G24580, AT1G16260, NPY3, AT3G48390, AT3G06170, OTP86, AT5G64480, AT2G21760, AT1G16570, AT3G54000,
AT1G27150, AT5G19170, AT3G44765, AT1G53450, AT2G34990, AT3G17845, AT5G02460, AT1G52320, AT1G79030, GATA17, AT5G46460, AT2G18193, AT1G73320, PERK11, AT4G14480, AT2G34330, SR, GOX2, AT1G51620, AT5G35370, CRK7, AT4G05040, JAZ11, AT1G53550, GER1,
AT1G12850, AT1G52820, AT5G23510, AT4G29030, AT5G38240, AT3G02590, RSL2, PUP12, AT2G25605, CSD3, AT1G64920, AT1G20530, AT3G23350, Tic22-III, AT5G06165, AT4G30760, EMB2773, AT2G42180, GAUT7, NAC073, AT2G28960, AT1G21695, ZAT7, AT1G60890, PHYE,
AT5G16420, ABO6, SRO3, KU70, AT5G06970, AT3G45740, MSL9, ECT6, AT4G21020, EMB2752, SLAH1, AT4G36988, PLA2-GAMMA, AGP6, PRA1.B4, AT5G23390, ARI12, AT5G64980, AT1G30660, AT2G14160, AT4G21010, AT2G38900, AT1G19390, SDH1-2, AT3G04903,
TTN8, AT5G06980, AT1G70640, PPC4, AT1G22540, FSD3, AT3G55050, AT1G06645, AT1G11200, EXPA10, AT1G68970, RLP54, AT3G04200, AT5G62560, RanBPM, UGT74D1, HCD1, AT2G27280, AT1G06148, AT1G17970, AT5G33370, AT1G55240, AT4G22720, PYL7, GH9B15,
GATA10, RPL24A, AT3G23330, AT3G54880, AT1G47680, AT1G07120, AT3G14475, AT2G38150, AT1G15450, CID12, MIR169b, AT1G29730, AT4G00780, AT4G30310, AT1G11860, AT2G31018, TRFL3, AT1G33750, AT2G35480, AT1G59690, CYCA3;3, GATB, AT4G08730, AT4G26225, SAG101,
TTL2, MP, AT1G53120, AT2G17695, AT3G19320, KNAT4, AT2G33796, AT4G28790, CPT, AT1G66900, AT1G09870, AT5G15110, AT4G05540, AT5G52420, OEP16-3, GSL05, GSL04, EXPA14, AT4G39345, AT4G02655, TBL10, RPSAb, AT5G03380, AT1G76460, AT1G04930,
ABCE3, BAM5, AT2G43220, AT3G15430, AT3G25233, ABCC10, AT1G17790, AT4G27435, AT1G70500, JAZ12, AT1G08040, AT1G58602, UCP2, AT1G66110, TUB4, AT1G65170, AT3G62080, AT1G62935, AT1G31150, AT2G35420, AT5G05880, AT1G80580, AT4G24380, AT1G55760, AGL20,
BLH11, AT4G17350, AT2G39410, AT3G27900, AT5G56400, BZIP34, ALC, GH9A3, PDK1, AT3G54040, AT1G56020, DREB19, CRF7, AT2G11005, AT1G63570, AT3G18180, AHP4, UNE14, AT4G35150, BCCP2, TOC75-III, AT5G39940, Phox1, AT5G02480, AT4G05620,
AT2G28770, AT1G53705, AT1G64625, AT1G53930, ORP1A, AT4G00695, CDI, AT1G70360, AT5G09876, LIL3:2, GR-RBP5, AT1G79620, AT3G05180, TPR3, AT5G57060, SLD5, AT1G13480, AT2G41473, AT5G51260, APK4, HSP17.6II, YUC8, AT4G39810, GAPA, AT5G17100,
UCH3, AT3G43623, AT5G36190, AT5G17190, AT4G30640, AT4G23460, AT3G52460, DEG9, maMYB, ACOS5, AT2G16018, AT3G45965, AT5G08560, AT4G00234, SDG38, AT1G48610, AT5G44940, CRR4, AT1G57720, SDE5, AT5G23160, PAP1, SDH4, PLDALPHA3, AT5G11820,
AT5G10730, AT1G05270, AT5G38610, AT2G17442, AT5G57770, AT5G61240, AT4G25433, AT1G60750, AT5G55460, AT5G49320, AT5G26114, NAC083, AT5G60070, AT1G11684, AT3G50720, AT5G17610, AT2G05320, AT1G66810, AT3G45510, AT5G28190, AT5G17130, FLA9, LGT9, AT5G13610, AT5G02210,
HVA22A, AT1G17620, AT4G04690, ANNAT8, AT2G36700, AT3G28020, AT5G15810, AT2G35470, AT4G24700, FBH4, AT1G22700, PTAC16, AT5G61400, AT3G18700, AT1G31670, AT3G15420, AT1G55450, AtNug2, HCEF1, AT5G02590, AT1G73655, A7, AT4G31615, AT5G37210, AT2G34355,
AT4G30650, AT1G67020, NAC069, HSBP, AT1G69890, CLE7, AT5G61390, AT4G30380, AT3G61678, UNE2, NPR4, AT2G29628, TBL6, AT1G28680, CPK5, SOS2, NTM1, AT3G58380, IDD12, LpxB, AT5G40180, AT3G14120, AT1G74870, EMB1895, AT2G40802,
PE11, NTMC2T6.2, AT5G23850, AT4G13220, ATPMEPCRD, AT1G45238, AT2G18190, AT5G50330, AT4G14320, AT4G18660, SIP1, AT5G20890, AT5G66310, AT4G17210, NUDX1, AT5G17350, AT2G35430, sks15, COBL7, AT1G78210, CYSA, TRFL4, CYP81F3, AT5G25340, CIPK25,
AT5G24010, AT3G10250, AT1G50890, AT-HSFB2B, AT2G04380, AT2G18530, CPK9, AT2G45020, AT5G35580, ENDO5, AT5G15520, AT3G56410, iPGAM1, IAA31, STP11, SUMO5, AT5G35631, AT3G04600, AT3G58610, GAPB, AT1G14430, AT1G52565, AT1G31940, AT5G01710, AT2G21640,
AT3G06880, AT5G42200, AT2G37440, AT3G14710, PR5, AT4G35940, AT5G45580, AT5G09770, AT1G61710, UVH1, KAO2, AT5G57760, AT1G08790, BFN1, AT5G26630, CRK12, MIR781a, AT1G55460, AT3G62320, AT3G62310, AT5G65274, AT5G49780, AT5G52270, AT4G16920, NBP35,
ARA1, EXT12, ATGP4, AT5G60030, LGO, SEOR1, AT1G27620, AT1G53980, AT2G02660, AT3G58270, AT3G02650, AT4G28100, CSLD1, NAP1;4, RLP55, AT1G63340, AT1G04390, TRZ1, ARD3, AT5G04700, MIR402, RL2, AT1G56415, AT1G62820, AT1G80750,
AT1G76520, SK21, AT4G00315, RKD4, HSF4, AT1G65295, HTB9, AT3G21570, CRF8, URH1, AT5G41050, AT1G75720, AT1G11240, AT1G60570, AT1G14688, AT1G77932, AT5G10570, AT3G45850, AT2G19710, PANC, AT3G21400, AT1G16225, PPa5, AT1G04800, OPT5,
AT3G62850, AT3G47040, MIR167c, AT1G26450, AT1G49980, AT3G48940, AT4G14190, AT5G14290, MEF18, AT1G30755, AT2G20720, ACYB-2, AT3G43850, AT1G04645, AT5G01070, ACHT1, AT1G69790, AT3G05500, WRKY50, ATMS1, IAA33, AT4G08160, AT5G23840, AT3G58410, AT4G04404,
AT3G58550, AT3G22720, SLY1, AT2G21780, PCFS4, AT1G20760, AT4G08073, AT5G42490, AT2G43500, AT1G60240, AT1G76120, AT3G11770, AT2G39782, AT3G47540, AT1G47885, AT1G46912, FLA17, AT1G21480, SSE1, AT3G12540, AT3G52350, AT2G22821, AT1G69360, FLU, AT2G38830,
AT2G24390, NBR1, HSP60-3A, AT2G04370, MSRB8, AT1G50970, AT2G19582, AT2G41445, CSLG1, ChiC, SPP2, BLT, AT5G50220, AT1G23040, AT4G18596, JAC1, AT3G45480, AT1G32910, AT5G15802, UBC23, AT5G03668, AT1G21580, AT2G17740, AT3G60075, AT1G15850,
MUM4, AT3G61198, AT2G05350, AT4G14370, ALMT6, ABCB11, AT3G49800, AT5G24000, GC4, VSR7, GulLO6, MSI3, RLP15, AT5G45790, NAC077, SPL5, AT4G23510, APRR8, AT1G58245, AT2G29320, AT2G43340, AT5G53700, AT1G06440, MC5, CRK13,
AT4G26480, HPR3, AT2G19700, TAF11b, AT3G24030, AT1G49100, DRP4A, AT3G03510, HVT1, AT3G04150, UGD1, AT1G09400, RALF23, AT1G30757, AT1G29950, ATLIG4, AT3G03405, ZCF37, AT5G05900, AT1G72645, AT4G18501, AT1G62680, AT3G15860, AT5G44950, CYP71B34,
AT3G52830, AT1G72620, AMY2, MKK5, SCRL23, AT2G34610, AT3G60560, AT5G45320, ATL1F, AT3G44510, AT3G08630, AT3G20490, AT5G11027, LGT5, AT1G69572, AT5G67510, UNE5, CYP96A5, AT4G34881, AT1G20750, AT4G13965, AT4G25290, AT5G37140, AT1G23910, AT5G41060,
AT3G25270, AT4G32790, cPT4, GNA1, IQD26, CAL, AT4G19450, AGL64, AT2G35910, XI-I, AT3G59170, AT5G23405, HT1, E13L3, AT1G67000, AT3G28980, AT5G39010, AT5G38490, FLS2, AT3G46920, CYP705A9, PPC3, AT1G18360, AT1G57580, AT2G42470,
AT5G09300, AT1G06580, AT1G62840, RTFL11, AT2G05060, VPS37-1, PIR121, AT4G22580, AT1G12020, AT1G55615, AT1G31258, LCR8, AT1G68240, RGLG1, AT2G04039, CYP705A22, AT1G07460, AT5G22270, EMB1080, AT3G44760, AT1G29025, RECA1, AT5G03180, AT1G56400, AT5G51812,
AT4G32640, AT5G39670, CYP76C6, AT1G72460, PSRP5, COBL6, CPK14, AT3G21945, ABCB21, AT4G12731, ANX2, AT3G26590, AT5G11325, BIM1, AT3G21130, AT1G68568, AT3G61300, AT4G20095, AT2G27730, AT1G12855, AT2G39320, INP1, SYTD, AT5G10900, AT1G51900,
TDX, AT5G41774, AT4G08640, AT1G04810, AARE, ACBP3, AT3G63320, AT4G00467, AT5G26250, CIP4, PRXIIF, AT5G21900, TT1, ATCS, AT3G45220, AT3G58020, AT3G13898, PAP22, GRP3S, MIR391, AT3G23840, AT3G13845, mtACP2, AT1G79150, FUC1,
AT3G14520, PSF2, AT3G58880, PEX11D, ATG2, AT5G54300, AT3G01324, XDH1, AT3G58890, AT5G11990, PERK12, SCPL7, AT5G45540, AT3G47180, AT5G18130, GLYI8, AT3G20430, PDE247, AT2G28426, AT5G02850, PMH2, AT4G17250, COL1, AT1G68980, AT1G48315,
MIR850, BCAT7, AT4G00893, AT3G45400, RPA70C, AT4G16235, AT3G57960, AT2G47010, AT1G14225, NF-YB4, MAP18, MYB16, AT4G30910, AT3G21215, AT2G29820, EMB1793, GT13, AT5G51180, RTL3, AT5G26180, NRAMP6, TPS02, AT2G26440, AT4G33170, APX6,
AT2G27720, AT3G11590, IAA20, AT4G31330, HSFB4, MT2B, 5PTASE13, ILL5, PRMT6, SDG35, SLO1, AT3G28570, AT5G35375, AT4G18425, THH1, AT1G21925, AT4G14385, AT2G40400, AT1G70350, QRT2, SMP1, AT3G01319, AT5G12910, AT4G25580, PIMT2,
AT1G53820, AT5G40690, AT4G35660, WRKY46, ABCA7, AT4G14270, AT1G76830, AT5G25320, AT5G07940, AT3G45851, AT3G03230, AT1G13485, AT1G15130, DYT1, MAP65-2, AT5G07770, AT3G60897, AT1G55205, AT3G54460, AT5G37520, AT2G03490, AT3G23325, ATMPK13, AT1G53220, EMB3011,
AT3G20898, AT3G45040, AT5G05230, AT4G33900, CYC1BAT, AT4G20200, AT4G21192, AT2G21550, AT1G20800, AT1G05240, CERK1, AT2G16360, AT2G42190, AT2G35920, ENDO3, IRX15-L, DAZ2, AT3G18640, AT1G16350, AT4G11655, AT4G00040, NTRC, EDA16, UGT71C4, AGL87,
AT3G12950, AT3G46870, AT5G17980, RFC1, AT2G34670, AT4G24300, AT5G51840, AT3G30705, SPP1, AT1G16950, bZIP68, AT3G63360, AT3G58320, AT3G55190, AT1G53030, PDF1.4, MIR827, AT3G16930, ATA20, GLIP2, AT2G28020, AT2G02050, AT3G56160, AT1G68430, RR17,
AT4G09120, IAA10, AT3G21810, AT3G52330, AT5G46105, TED3, PRPL11, CRR28, AT5G22020, AT2G25980, UNE17, AT1G07860, TAFII21, LHT1, AT5G46600, AT4G22265, BRIZ2, RPL15, SVR7, AT1G52470, ftsh10, AT4G34220, SHB, TBL33, AGL105,
DD46, MYB120, AT3G58340, AT5G59540, AT1G70420, AT5G57345, ZIP9, ERF8, TUB3, AT5G02140, ABCC15, NF-YC2, BNS, AT3G11720, Cpn60beta3, ATPMEPCRC, AT3G60070, AT2G25500, AT3G49400, AT5G61190, AT2G35170, AT1G20770, AT3G10585, AT3G56610, AT4G19360,
AT5G54780, BAM1, TCP12, TT16, AT1G66820, AT4G24170, EDA1, SMAP2, HCF106, ERD14, SHM6, AT2G24380, TRM30, AT5G52430, AT2G37840, UMAMIT30, AT5G16453, AT3G48346, AT3G29310, AT5G55508, AT1G35660, AT1G78750, NAC095, AT1G17910, KRP6,
AT1G15900, AT1G33050, AT4G35655, AT5G51420, AT5G14610, AT3G28610, AT3G15040, AT5G10980, AT4G28430, AT3G08670, AT1G13920, AT4G37022, HAC12, AT3G32030, AT3G13760, MOB1-like, MTPB1, AT4G13495, UGT74F1, COBL11, AT4G13100, AGP11, AT5G50995, AT4G05370, TZP,
CSLB02, AT2G32550, SCL30A, AT5G55650, PPR2, AT2G41020, AT4G32785, RLP7, AT1G50100, AT4G24231, CLE41, MIR847, AT5G44345, AT4G23580, AT2G34530, AT1G04910, AT5G62576, AT5G11680, AT5G54540, RAP2.4, DRM1, AT5G57300, ANNAT7, AT4G39110, AT4G11990,
AT3G08890, AT1G21470, AT1G23180, ACHT3, AT1G53200, AT1G24430, CBF2, AT5G10340, CLE13, NBS1, CASP5, AT3G22030, EMB2820, AT3G09405, PDLP7, AT1G53935, RUS2, AT4G02425, ALS3, ATL4H, AT3G14595, AT3G54780, AT4G24610, ACC2, AT3G12502,
AT1G56165, AT3G45730, AT1G03960, AT4G24204, AT5G37420, UBP14, AT5G11412, AT2G23680, AT2G15880, TOR, AT1G23840, CAM2, EC1.2, PRA8, AT3G59052, AT1G26320, AT1G10455, UBQ9, SNC1, DGAT3, AT1G60720, AT4G25690, AT5G02180, AT3G48344, AT1G66855,
AT5G10946, AT1G67700, AT1G76405, AT1G13670, AT1G12460, TRXF2, AT1G23830, GUS2, AT5G57310, AT4G18450, AT3G44620, AT2G17670, AT2G32500, GOX1, AT1G29500, AT4G29420, RLP21, ERF73, AT2G45920, AT4G27290, NUDT11, CPK24, AT1G35365, AT1G63870, AT4G04980,
AT3G61389, AT5G53110, AT1G36970, CTL2, AT2G21930, AT1G48590, CNGC15, AT2G46308, ANAC087, AT4G10596, AT2G42480, AT5G13360, EIL2, LBD25, PHB4, AT3G18680, Tic20-I, AT5G58280, AT1G24575, ARO1, sks10, AT2G04900, AT1G33270, AT1G10320, AT2G01554,
AT2G34020, AT1G72690, AT2G20921, HB1, AT3G22080, AT1G07450, WIT1, PFK1, HAM2, AT4G29640, AT1G33290, AT5G54930, AT2G01780, AT5G02760, BRI1, AT5G26300, LigB, AT2G15740, AT4G25740, AT3G58400, PD1, AT1G27610, AT3G51265, ARPC3, PAG1,
AT1G01080, AT3G56230, AT4G35733, ABCF2, HEMA3, AT5G35950, GAUT12, AT3G22104, AT5G62065, AT1G05060, AT5G46530, GILP, AT1G21500, PP2-B1, DUT1

Regulon: NAC005 binding targets
Family: NAC
Product: NAC domain containing protein 5
GEO sample: GSM1925536
